single-stranded RNA binding (GO:0003727)
Danio rerio, FishEnrichr library GO Molecular Function 2018

Set type: genes annotated to a Gene Ontology molecular function

Genes (19):
eif4ba, eif4bb, eif4h, ilf3a, ilf3b, jmjd6, lactb2, polr2d, polr2g, rbm11, rbm7, strbp, supt4h1, tardbp, tardbpa, u2af2a, u2af2b, zfr, zfr2
